Organism: Caenorhabditis elegans
Source: Gene Ontology annotations
Aspect: molecular function
Evidence codes: IEA electronic annotation; IPI physical interaction; ISS sequence or structural similarity

Genes annotated directly (9):
- lin-32 (Protein lin-32): enables, IPI with hlh-2 PMID:11076762
- hlh-2 (Helix-loop-helix protein hlh-2): enables, IPI with lin-32 PMID:11076762; IPI with hlh-3 PMID:9187144; IPI with hlh-8 PMID:9716413
- mdl-1 (Mad-like protein 1): enables, IPI with mxl-1 PMID:9764821
- mxl-1 (Max-like protein 1): enables, IPI with mdl-1 PMID:9764821
- ahr-1 (Aryl hydrocarbon receptor protein 1): enables, ISS
- hlh-3 (Helix-loop-helix protein 3): enables, IPI with hlh-2 PMID:9187144
- ces-2 (Transcription factor ces-2): enables, IPI with atf-2 PMID:16310763
- hlh-10 (Helix-loop-helix protein 10): enables, IPI with hlh-2 PMID:19632181
- atf-2 (Transcription factor atf-2): enables, IPI with ces-2 PMID:16310763

Genes annotated directly: enables, IEA (96):
- taf-11.1 (Transcription initiation factor TFIID subunit 11)
- his-25 (Histone H3)
- his-43 (Histone H2A)
- taf-3 (PHD-type domain-containing protein)
- his-15 (Histone H2B 1)
- C04H5.1 (Multifunctional methyltransferase subunit TRM112-like protein)
- taf-8 (Transcription initiation factor TFIID subunit 8)
- his-21 (Histone H2A)
- his-35 (Histone H2A)
- his-7 (Histone H2A)
- his-53 (Histone H2A)
- his-5 (Histone H4)
- taf-11.3 (Transcription initiation factor TFIID subunit 11)
- his-10 (Histone H4)
- his-45 (Histone H3)
- his-37 (Histone H4)
- his-3 (Histone H2A)
- his-71 (Histone H3.3 type 1)
- his-61 (Histone H2A)
- his-12 (Histone H2A)
- cpar-1 (Histone H3-like centromeric protein cpar-1)
- htas-1 (Histone H2A)
- ZC155.2 (Histone H2A/H2B/H3 domain-containing protein)
- his-56 (Histone H4)
- his-28 (Histone H4)
- nfyc-1 (Nuclear transcription factor Y subunit nfyc-1)
- his-39 (Histone H2A/H2B/H3 domain-containing protein)
- Y48E1C.1 (Centromere protein S;Eukaryotic translation initiation factor 3 30 kDa subunit)
- his-30 (Histone H2A)
- his-52 (Histone H2B 2)
- his-48 (putative histone H2B 4)
- his-58 (putative histone H2B 4)
- his-4 (Histone H2B 2)
- his-70 (Histone H3.3-like type 1)
- his-19 (Histone H2A)
- his-64 (Histone H4)
- taf-6.1 (TAF (TBP-associated transcription factor) family;TAF6 C-terminal HEAT repeat domain-containing protein;Transcription initiation factor TFIID subunit 6)
- his-27 (Histone H3)
- Y54E2A.8 (Bromodomain associated domain-containing protein;Coiled-coil domain-containing protein 137)
- his-29 (Histone H2B 1)
- drap-1 (Transcription factor CBF/NF-Y/archaeal histone domain-containing protein)
- his-33 (Histone H2A)
- his-65 (Histone H2A)
- his-31 (Histone H4)
- his-69 (Putative histone H3.3-like type 3)
- his-60 (Histone H4)
- his-66 (putative histone H2B 4)
- his-2 (Histone H3)
- his-17 (Histone H3)
- his-54 (Histone H2B 2)
- nfyb-1 (Nuclear transcription factor Y subunit nfyb-1)
- his-22 (Histone H2B 2)
- his-40 (Histone H3)
- his-47 (Histone H2A)
- taf-11.2 (Transcription initiation factor TFIID subunit 11)
- his-18 (Histone H4)
- his-8 (Histone H2B 2)
- his-51 (Histone H2A)
- his-41 (putative histone H2B 3)
- taf-13 (Transcription initiation factor TFIID subunit 13)
- his-57 (Histone H2A)
- his-6 (Histone H3)
- his-67 (Histone H4)
- taf-12 (Transcription initiation factor TFIID subunit 12)
- his-63 (Histone H3)
- pole-4 (Transcription factor CBF/NF-Y/archaeal histone domain-containing protein)
- his-9 (Histone H3)
- his-72 (Histone H3.3 type 2)
- hcp-3 (Histone H3-like centromeric protein hcp-3)
- his-26 (Histone H4)
- his-49 (Histone H3)
- his-16 (Histone H2A)
- his-38 (Histone H4)
- his-13 (Histone H3)
- his-55 (Histone H3)
- his-14 (Histone H4)
- sos-1 (Son of sevenless homolog)
- his-32 (Histone H3)
- his-46 (Histone H4)
- his-34 (Histone H2B 1)
- pole-3 (DNA polymerase epsilon subunit 3)
- his-59 (Histone H3)
- his-68 (Histone H2A)
- his-1 (Histone H4)
- his-44 (Histone H2B 1)
- his-73 (Histone H2A/H2B/H3 domain-containing protein)
- his-62 (putative histone H2B 4)
- his-74 (Histone H3.3-like type 2)
- htz-1 (Histone H2A.V)
- dro-1 (Protein Dr1)
- F20D6.9 (Histone H2A/H2B/H3 domain-containing protein)
- his-50 (Histone H4)
- his-11 (Histone H2B 1)
- his-20 (Histone H2B 2)
- taf-9 (Transcription initiation factor TFIID subunit 9)
- his-42 (Histone H3)

GO term: protein heterodimerization activity
Binding to a nonidentical protein to form a heterodimer.
Identifier: GO:0046982
Parent terms: is a protein dimerization activity
